GOBP_REGULATION_OF_PROTEIN_STABILITY
Mus musculus, MSigDB 2026.2.Mm, GO biological process

regulation of protein stability

Exact source: GO:0031647

Members (401):
A1cf, Aak1, Abtb3, Adgrv1, Afm, Ahsp, Akt1, Akt2, Ank2, Apbb1, Apbb2, Apoa1, Apoa2, Aptx, Asgr2, Asph, Atm, Atp1b1, Atp1b2, Atp1b3, Aurka, B4galt5, Bag1, Bag2, Bag3,
Bag4, Bag5, Bag6, Bbof1, Bcl2, Bmp2, Brinp1, Btrc, Calr, Caml, Capn3, Casp3, Cbl, Cblb, Cblc, Cbx4, Ccar2, Ccdc88c, Ccnh, Ccser1, Cct2, Cct3, Cct4, Cct5, Cct6a,
Cct7, Cct8, Cd74, Cd81, Cd83, Cdc37, Cdc37l1, Cdc73, Cdk7, Cdkn2a, Cdkn2aip, Cenpe, Cep63, Cfp, Chek2, Chfr, Chp1, Clec16a, Clu, Cmtm6, Coa8, Cog3, Cog7, Commd1, Creb1,
Crebbp, Crebl2, Crtap, Cryaa, Cryab, Csn3, Ctnnd1, Ctsa, Ctsh, Cuedc2, Cul3, D2hgdh, D7Ertd443e, Dact1, Dad1, Dazap2, Dbr1, Dcaf11, Ddi1, Ddi2, Ddost, Ddrgk1, Derl1, Dnaja3, Dsc3,
Dsg1a, Dsg1b, Dsg1c, Dsg3, Dsp, Dvl1, Dvl3, Efna1, Egln3, Ehmt1, Ep300, Epha4, Fam107a, Fbxl3, Fbxo4, Fbxo7, Fbxw11, Fbxw7, Flcn, Flna, Flot2, Fnip1, Frey1, Gapdh, Get1,
Get4, Gga3, Gipc1, Glmp, Gm715, Gnaq, Gnl3l, Golga7, Gpihbp1, Gps1, Grn, Gsn, Gtpbp4, H1f5, Hcfc1, Hdac3, Hdac6, Hdac8, Herc2, Hip1, Hip1r, Hps4, Hsp90aa1, Hsp90ab1, Hspa1a,
Hspa1b, Hspa8, Hspb1, Hspd1, Htt, Hypk, Iapp, Id1, Ifi30, Ift46, Ift80, Igf1, Igtp, Insc, Ip6k2, Ipo9, Irgm1, Irgm2, Isoc2a, Isoc2b, Josd2, Kat2a, Kcnu1, Kdf1, Kdm8,
Lamp1, Lamp2, Lmna, Lrrk2, Lss, Lyset, Mapk3, Mapk8ip3, Marchf7, Mcm8, Mdm2, Mdm4, Mfsd1, Mfsd8, Mis12, Morc3, Mosmo, Msx1, Mt3, Mtmr1, Mtmr9, Mtor, Mtrr, Mul1, Mylip,
Naa15, Naa16, Naa30, Nckap1, Ncln, Ncor1, Ncor2, Ndc80, Nedd4l, Negr1, Nf2, Nlk, Nlrp5, Nop53, Npm1, Nr1d1, Otud3, Otud5, P3h1, Pak4, Paqr4, Park7, Pdcd10, Pdcl3, Per3,
Pex19, Pex2, Pex6, Pfn1, Pfn2, Phb1, Phb2, Pik3r1, Pim1, Pim2, Pin1, Pin1rt1, Pink1, Pinx1, Plk1, Plpp3, Pml, Ppib, Ppp1ca, Ppp1r10, Prkaa1, Prkdc, Prkn, Prkra, Prnp,
Pten, Ptges3, Pycard, Pyurf, Qrsl1, Rab21, Rab3gap1, Rabl3, Rad23a, Rassf1, Rassf2, Rnf128, Rnf139, Rnf149, Rnf5, Rpl11, Rpl23, Rpl5, Rps7, Rragc, Rtn4, Sav1, Saxo1, Sec16a, Senp2,
Septin8, Serf1, Serf2, Siah1a, Siah1b, Siah3, Sirt1, Sirt6, Smad3, Smad7, Smo, Snca, Sox17, Sox4, Sppl2c, Src, Srebf1, Stk3, Stk4, Stub1, Stx12, Stxbp1, Stxbp4, Sugt1, Sumo1,
Swsap1, Syvn1, Tada2a, Tada3, Taf9, Taf9b, Tardbp, Tbl1x, Tbrg1, Tbx3, Tcf3, Tcp1, Telo2, Tert, Tesc, Tmc6, Tmc8, Tmem25, Tmem88, Tnip2, Tomm7, Trex1, Trim21, Trim24, Trim37,
Trim39, Trim44, Trp53, Tsc1, Tspan1, Tti1, Tuba1a, Tyrobp, Ube2b, Ubl4a, Ubr4, Ubr5, Ufl1, Usp1, Usp10, Usp11, Usp12, Usp13, Usp15, Usp16, Usp17la, Usp17lb, Usp17lc, Usp17ld, Usp17le,
Usp18, Usp19, Usp2, Usp20, Usp21, Usp22, Usp24, Usp25, Usp26, Usp27x, Usp28, Usp29, Usp3, Usp30, Usp31, Usp32, Usp33, Usp34, Usp35, Usp36, Usp37, Usp38, Usp4, Usp40, Usp42,
Usp43, Usp44, Usp45, Usp46, Usp47, Usp48, Usp49, Usp5, Usp50, Usp51, Usp7, Usp8, Usp9x, Usp9y, Utp25, Vps35, Wdr81, Wfs1, Wiz, Wnt10b, Xbp1, Ywhag, Ywhaz, Zbed3, Zfp207,
Zswim7
